Zfp280b (zinc finger protein 280B)
Mus musculus, DoRothEA, low-confidence levels D and E

Confidence scale: A (highest, curated) to E (lowest, predicted from motifs or co-expression)

Confidence E, positive mode of regulation (79):
Nme5 Cdc25a Nefh Map6 Ppm1h Armcx6 Cacna1d Kbtbd7 Nubpl Pnma8a Asah2 Dmgdh Pou2f2 Rnf2 Gtf2h3 Rfx5 Snx5 Bhlhe41 Iqcg Rab39b Gspt2 Rmi1 Magee1 Tsen15 Arnt2
Aqp11 Gprasp2 Copg2 Rpgrip1l Saxo6 Rad17 Prmt6 Scrn3 Wdfy4 Dnajc28 Htatsf1 Usp51 Rhno1 Syt13 Ogdhl Ercc4 D630045J12Rik Zik1 Miso1 Ddit4 Sult4a1 Mettl8 Med7 Cfap221 Slco4a1
Gtf2e1 Fam98b Erc2 Mtnap1 Nap1l3 Lancl2 Mblac2 Ccdc87 Ptk7 R3hdm1 Obi1 Kdm4d Aadat Podxl2 Sc5d Prkcb Gnb2 Tmem229b Adam12 B3galnt1 Bhlhb9 Chst10 Nexmif Tceal8 Slc35g1
Zbed3 Kbtbd6 Pgbd5 Cebpzos
